Kinome_424
Homo sapiens, DSigDB

Evidence: kinase inhibitor profiling, Roche panel

Targets (6):
- AURKB (aurora kinase B): Ki 10.0 nM
- CDK8 (cyclin dependent kinase 8): Ki 7.94328 nM
- CSF1R (colony stimulating factor 1 receptor): Ki 5.01187 nM
- KDR (kinase insert domain receptor): Ki 1.25893 nM
- PDGFRA (platelet derived growth factor receptor alpha): Ki 3.16228 nM
- PDGFRB (platelet derived growth factor receptor beta): Ki 1.99526 nM
